Compound: DALFAMPRIDINE
Species: Homo sapiens
Database: Probes & Drugs

Targets (51):
- KCNC3 (potassium voltage-gated channel subfamily C member 3): blocker; drug target
- KCNV2 (potassium voltage-gated channel modifier subfamily V member 2): blocker; drug target
- KCNH3 (potassium voltage-gated channel subfamily H member 3): blocker; drug target
- KCNB1 (potassium voltage-gated channel subfamily B member 1): blocker; drug target
- TSHR (thyroid stimulating hormone receptor): biochemical pActivity 6.9
- KCNG2 (potassium voltage-gated channel modifier subfamily G member 2): blocker; drug target
- KCNJ13 (potassium inwardly rectifying channel subfamily J member 13): antagonist
- TRPV2 (transient receptor potential cation channel subfamily V member 2): inhibitor
- KCNS2 (potassium voltage-gated channel modifier subfamily S member 2): blocker; drug target
- KCNA2 (potassium voltage-gated channel subfamily A member 2): blocker; drug target
- LMNA (lamin A/C): biochemical pActivity 6.05
- KCNH8 (potassium voltage-gated channel subfamily H member 8): blocker; drug target
- KCNG1 (potassium voltage-gated channel modifier subfamily G member 1): blocker; drug target
- KCNF1 (potassium voltage-gated channel modifier subfamily F member 1): blocker; drug target
- KCND2 (potassium voltage-gated channel subfamily D member 2): blocker; drug target
- KCNH7 (potassium voltage-gated channel subfamily H member 7): blocker; drug target
- KCNC4 (potassium voltage-gated channel subfamily C member 4): blocker; drug target
- KCNH2 (potassium voltage-gated channel subfamily H member 2): blocker; drug target
- KCNQ2 (potassium voltage-gated channel subfamily Q member 2): blocker; drug target
- KCNH4 (potassium voltage-gated channel subfamily H member 4): blocker; drug target
- MAPK1 (mitogen-activated protein kinase 1): biochemical pActivity 5.0
- KCNS1 (potassium voltage-gated channel modifier subfamily S member 1): blocker; drug target
- KCNS3 (potassium voltage-gated channel modifier subfamily S member 3): blocker; drug target
- KCND1 (potassium voltage-gated channel subfamily D member 1): blocker; drug target
- CHRM1 (cholinergic receptor muscarinic 1): cellular pActivity 4.55
- KCNA1 (potassium voltage-gated channel subfamily A member 1): antagonist; biochemical pActivity 4.05
- KCNB2 (potassium voltage-gated channel subfamily B member 2): blocker; drug target
- KCNC1 (potassium voltage-gated channel subfamily C member 1): blocker, antagonist; biochemical pActivity 4.5
- KCNH5 (potassium voltage-gated channel subfamily H member 5): blocker; drug target
- KCNV1 (potassium voltage-gated channel modifier subfamily V member 1): blocker; drug target
- MEN1 (menin 1): biochemical pActivity 4.4
- KCNA10 (potassium voltage-gated channel subfamily A member 10): blocker; drug target
- KCNA7 (potassium voltage-gated channel subfamily A member 7): blocker; drug target
- KCNA6 (potassium voltage-gated channel subfamily A member 6): blocker; drug target
- KCNG3 (potassium voltage-gated channel modifier subfamily G member 3): blocker; drug target
- LEF: biochemical pActivity 5.1
- KCNQ3 (potassium voltage-gated channel subfamily Q member 3): blocker; drug target
- KCNA4 (potassium voltage-gated channel subfamily A member 4): blocker; drug target
- CYP2D6 (cytochrome P450 family 2 subfamily D member 6 (gene/pseudogene)): biochemical pActivity 7.2
- KCNG4 (potassium voltage-gated channel modifier subfamily G member 4): blocker; drug target
- KCND3 (potassium voltage-gated channel subfamily D member 3): blocker; drug target
- KCNC2 (potassium voltage-gated channel subfamily C member 2): blocker, antagonist; biochemical pActivity 4.6
- KCNA3 (potassium voltage-gated channel subfamily A member 3): blocker; drug target
- KCNH6 (potassium voltage-gated channel subfamily H member 6): blocker; drug target
- KCNA5 (potassium voltage-gated channel subfamily A member 5): blocker; drug target
- KCNQ4 (potassium voltage-gated channel subfamily Q member 4): blocker; drug target
- KCNH1 (potassium voltage-gated channel subfamily H member 1): blocker; drug target
- KCNQ5 (potassium voltage-gated channel subfamily Q member 5): blocker; drug target
- KCNQ1 (potassium voltage-gated channel subfamily Q member 1): blocker; drug target
- MAPT (microtubule associated protein tau): biochemical pActivity 5.05
- KMT2A (lysine methyltransferase 2A): biochemical pActivity 4.4
